Organism: Gallus gallus
Source: Gene Ontology annotations
Aspect: biological process
Evidence codes: IBA biological aspect of ancestor; IEA electronic annotation; ISS sequence or structural similarity

Genes annotated directly (5):
- DACT1 (dishevelled binding antagonist of beta catenin 1): involved in, IBA; IEA
- KLHL31 (kelch like family member 31): involved in, IBA; IEA
- TAOK3 (TAO kinase 3): involved in, IEA; ISS
- DUSP10 (dual specificity phosphatase 10): involved in, IBA; IEA
- DUSP3 (dual specificity phosphatase 3): involved in, IBA

Genes annotated directly: involved in, IEA (7):
- AIDA (axin interactor, dorsalization associated)
- NCOR1 (nuclear receptor corepressor 1)
- HDAC3 (histone deacetylase 3)
- FKTN (fukutin)
- TRIB1 (tribbles pseudokinase 1)
- ITCH (itchy E3 ubiquitin protein ligase)
- CYLD (CYLD lysine 63 deubiquitinase)

Further genes annotated to more specific terms (1):
PDCD4

GO term: negative regulation of JNK cascade
Any process that stops, prevents, or reduces the frequency, rate or extent of signal transduction mediated by the JNK cascade.
Identifier: GO:0046329
Synonyms: down regulation of JNK cascade; down-regulation of JNK cascade; downregulation of JNK cascade
Parent terms: is a negative regulation of MAPK cascade; is a regulation of JNK cascade
Regulates: negatively regulates JNK cascade
Child terms with annotated genes: negative regulation of JUN kinase activity (2)
